daytime
Homo sapiens, Harmonizome dataset GeneRIF Biological Term Annotations

Set type: biological term
Association: gene-biological term associations from literature-supported statements describing functions of genes
Measurement: association by literature curation

Genes (14):
TAC1, NPPB, TNF, RORB, SOD2, IL6, MAOA, MIR142, PSEN1, SOD1, CRP, INHBB, SPP1, MIR541
